Organism: Homo sapiens
Source: miEAA, miRBase Seed family mature

microRNAs (1):
- hsa-miR-3913-3p

microRNA set: GACAUCA
